Transcription factor: WRKY18 (AT4G31800) (part 1 of 5)
Species: Arabidopsis thaliana
Database: AGRIS AtRegNet

DAP-seq targets, PMID 27203113 (12943):
3xHMG-box1, 3xHMG-box2, 4CL1, 4CL3, 4CL5, 5PTase12, 5PTASE13, A/N-InvB, A/N-InvC, A/N-InvD, A/N-InvF, A7, AAC1, AAC3, AACT1, AAE11, AAE13, AAE14, AAE15, AAE16, AAE17, AAE18, AAE5, AAE7, AAO2,
AAO3, AAP1, AAP4, AAP5, AAP6, AAP8, AAPT2, AARE, AAT, AAT1, AATP1, ABA4, ABC4, ABCA10, ABCA12, ABCA4, ABCA6, ABCB1, ABCB11, ABCB12, ABCB13, ABCB14, ABCB15, ABCB17, ABCB18,
ABCB19, ABCB2, ABCB20, ABCB21, ABCB22, ABCB23, ABCB24, ABCB27, ABCB4, ABCB6, ABCB7, ABCB9, ABCC1, ABCC10, ABCC11, ABCC12, ABCC13, ABCC14, ABCC2, ABCC7, ABCD1, ABCD2, ABCE1, ABCE2, ABCE3,
ABCF1, ABCG1, ABCG10, ABCG12, ABCG13, ABCG15, ABCG16, ABCG17, ABCG20, ABCG21, ABCG22, ABCG24, ABCG25, ABCG26, ABCG27, ABCG28, ABCG29, ABCG3, ABCG31, ABCG32, ABCG33, ABCG34, ABCG35, ABCG37, ABCG38,
ABCG39, ABCG4, ABCG40, ABCG42, ABCG43, ABCG5, ABCG6, ABCG7, ABCG8, ABCI13, ABCI17, ABCI19, ABCI21, ABF1, ABI1, ABI3, ABI4, ABI5, ABIL1, ABIL3, ABO1, ABO3, ABO6, ABP1, ABR1,
ABS2, ACA.l, ACA1, ACA10, ACA11, ACA2, ACA4, ACA5, ACA7, ACA8, ACA9, ACBP1, ACBP4, ACBP5, ACBP6, ACD11, ACD2, ACD5, ACD6, ACDO1, ACHT3, ACHT4, ACHT5, ACI1, ACL,
ACL5, ACLA-1, ACLA-2, ACLA-3, ACLB-2, ACO1, ACO2, ACO3, ACOS5, ACP2, ACP5, ACR1, ACR10, ACR11, ACR3, ACR5, ACR7, ACR9, ACS, ACS1, ACS11, ACS12, ACS2, ACS3, ACS5,
ACS6, ACS7, ACS8, ACS9, ACT11, ACT2, ACT3, ACT4, ACT8, ACX1, ACX4, ACYB-2, ADC1, ADC2, ADF11, ADF2, ADF3, ADF4, ADF5, ADF9, ADG1, ADH1, ADK1, ADL6, ADR1,
ADR1-L2, ADS1, ADSS, ADT1, ADT4, ADT5, AFB2, AFB3, AFB4, AFB5, AFH14, AFO, AFP1, AFP2, AFP3, AFR, AG, AGB1, AGD1, AGD4, AGD5, AGD6, AGD8, AGD9, AGF1,
AGL103, AGL104, AGL15, AGL16, AGL24, AGL26, AGL29, AGL31, AGL41, AGL42, AGL48, AGL49, AGL55, AGL57, AGL66, AGL71, AGL81, AGL82, AGL91, AGL95, AGL96, AGL97, AGL98, AGO1, AGO2,
AGO3, AGO4, AGO5, AGO6, AGO7, AGO9, AGP1, AGP10, AGP11, AGP12, AGP15, AGP16, AGP17, AGP18, AGP20, AGP24, AGP25, AGP3, AGP4, AGP5, AGP6, AGT, AGT2, AGT3, AGY1,
AHA10, AHBP-1B, AHG1, AHG11, AHG2, AHL18, AHL20, AHP1, AHP2, AHP4, AHP5, AIG2L, AIL6, AIR3, AIR9, AIRP1, AIRP2, AK-HSDH I, AK-HSDH II, AK-LYS1, AKINBETA1, AKN2, AKR4C11, AKRP, AL3,
AL4, ALA1, ALA2, AlaAT1, ALAAT2, ALB1, ALD1, ALDH10A9, ALDH22A1, ALDH2C4, ALDH3H1, ALDH5F1, ALDH6B2, ALDH7B4, ALF5, ALG10, ALIS1, ALIS5, ALMT1, ALMT12, ALP, ALPHA DOX2, alpha-ADR, ALPHA-VPE, ALY1,
ALY2, ALY3, AMK2, AMP1, AMR1, AMSH1, AMSH3, AMT1;1, AMT1;2, AMT1;4, AMT2, AMY1, AMY2, AMY3, AN, ANAC026, ANAC087, ANK, ANK1, ANL2, ANNAT1, ANNAT4, ANT, ANT1, ANX2,
AO, AO1, AOC3, AOP1, AOR, AOX1A, AP1, AP2, AP3, AP4.3A, APA1, APC11, APC2, APC3, APC7, APD1, APE1, APE2, APEM9, APG1, APG12B, APG3, APG5, APG7, APG9,
APK, APK2A, APK2B, APM1, APO1, APPR6, APR3, APRL5, APRR6, APS1, APS3, APS4, APTX, APX2, APX3, APX6, APY1, AR781, ARA-2, ARA12, ARA4, ARA7, ARAB-1, ARABIDILLO-1, ARABIDILLO-2,
ARAC5, ARAC9, ARAD2, ARC5, ARCK1, ARD3, ARD4, AREB3, ARF1, ARF11, ARF17, ARF20, ARF21, ARF3, ARF4, ARF6, ARF8, ARFA1E, ARFB1C, ARGAH1, ARGOS, ARI12, ARI13, ARI16, ARI5,
ARI6, ARI7, ARI9, ARIA, ARK2, ARL1, ARL2, ARLA1B, ARO1, ARO3, ARO4, ARP2, ARP9, ARPC1A, ARPN, ARR11, ARR3, ARR4, ARR9, ArRABA1h, ASA1, ASAT1, ASB1, ASD1, ASG1,
ASG3, ASG4, ASG7, ASG8, ASHH1, ASHH3, ASIL2, ASL1, ASL9, ASML2, ASN1, ASP2, ASP4, ASPG1, ASPGB1, ASY2, ASY3, AT-HF, AT-HSFB2B, AT-P4H-1, AT14A, At17.1, AT1G01100, AT1G01115, AT1G01150,
AT1G01170, AT1G01180, AT1G01225, AT1G01230, AT1G01240, AT1G01260, AT1G01300, AT1G01350, AT1G01390, AT1G01440, AT1G01453, AT1G01471, AT1G01540, AT1G01630, AT1G01660, AT1G01670, AT1G01710, AT1G01725, AT1G01760, AT1G01800, AT1G01830, AT1G01840, AT1G01970, AT1G01980, AT1G02020,
AT1G02030, AT1G02040, AT1G02080, AT1G02110, AT1G02160, AT1G02210, AT1G02260, AT1G02290, AT1G02360, AT1G02380, AT1G02391, AT1G02405, AT1G02410, AT1G02460, AT1G02470, AT1G02490, AT1G02540, AT1G02550, AT1G02590, AT1G02650, AT1G02710, AT1G02740, AT1G02750, AT1G02760, AT1G02770,
AT1G02960, AT1G02990, AT1G03030, AT1G03040, AT1G03050, AT1G03070, AT1G03100, AT1G03103, AT1G03106, AT1G03200, AT1G03210, AT1G03220, AT1G03290, AT1G03370, AT1G03390, AT1G03400, AT1G03440, AT1G03457, AT1G03515, AT1G03610, AT1G03660, AT1G03730, AT1G03740, AT1G03743, AT1G03760,
AT1G03820, AT1G03890, AT1G03990, AT1G04000, AT1G04030, AT1G04040, AT1G04090, AT1G04140, AT1G04150, AT1G04171, AT1G04210, AT1G04230, AT1G04290, AT1G04330, AT1G04340, AT1G04360, AT1G04390, AT1G04425, AT1G04490, AT1G04501, AT1G04540, AT1G04555, AT1G04645, AT1G04680, AT1G04720,
AT1G04778, AT1G04830, AT1G04840, AT1G04900, AT1G04910, AT1G04990, AT1G05020, AT1G05040, AT1G05060, AT1G05085, AT1G05136, AT1G05150, AT1G05170, AT1G05291, AT1G05330, AT1G05350, AT1G05370, AT1G05450, AT1G05510, AT1G05520, AT1G05540, AT1G05575, AT1G05577, AT1G05650, AT1G05660,
AT1G05670, AT1G05675, AT1G05700, AT1G05730, AT1G05785, AT1G05790, AT1G05805, AT1G05840, AT1G05894, AT1G05920, AT1G05925, AT1G05950, AT1G05960, AT1G06000, AT1G06002, AT1G06020, AT1G06060, AT1G06135, AT1G06137, AT1G06149, AT1G06170, AT1G06240, AT1G06270, AT1G06320, AT1G06330,
AT1G06420, AT1G06450, AT1G06470, AT1G06480, AT1G06500, AT1G06540, AT1G06550, AT1G06650, AT1G06700, AT1G06730, AT1G06760, AT1G06790, AT1G06830, AT1G06840, AT1G06890, AT1G06900, AT1G06923, AT1G06930, AT1G06980, AT1G07020, AT1G07025, AT1G07160, AT1G07175, AT1G07190, AT1G07220,
AT1G07280, AT1G07310, AT1G07330, AT1G07380, AT1G07400, AT1G07440, AT1G07460, AT1G07473, AT1G07476, AT1G07500, AT1G07520, AT1G07560, AT1G07580, AT1G07650, AT1G07700, AT1G07702, AT1G07750, AT1G07840, AT1G07850, AT1G07870, AT1G07885, AT1G08040, AT1G08050, AT1G08125, AT1G08165,
AT1G08210, AT1G08270, AT1G08280, AT1G08310, AT1G08340, AT1G08350, AT1G08390, AT1G08400, AT1G08440, AT1G08580, AT1G08750, AT1G08760, AT1G08845, AT1G08900, AT1G08910, AT1G09050, AT1G09060, AT1G09150, AT1G09157, AT1G09160, AT1G09170, AT1G09195, AT1G09220, AT1G09250, AT1G09290,
AT1G09300, AT1G09330, AT1G09360, AT1G09370, AT1G09390, AT1G09400, AT1G09440, AT1G09500, AT1G09510, AT1G09520, AT1G09575, AT1G09590, AT1G09620, AT1G09645, AT1G09680, AT1G09710, AT1G09730, AT1G09750, AT1G09800, AT1G09820, AT1G09880, AT1G09910, AT1G09932, AT1G09980, AT1G10020,
AT1G10040, AT1G10050, AT1G10090, AT1G10120, AT1G10140, AT1G10160, AT1G10180, AT1G10220, AT1G10300, AT1G10330, AT1G10340, AT1G10385, AT1G10390, AT1G10400, AT1G10417, AT1G10455, AT1G10490, AT1G10586, AT1G10610, AT1G10657, AT1G10705, AT1G10720, AT1G10745, AT1G10750, AT1G10810,
AT1G10890, AT1G10900, AT1G10990, AT1G11050, AT1G11060, AT1G11090, AT1G11100, AT1G11112, AT1G11120, AT1G11125, AT1G11160, AT1G11170, AT1G11185, AT1G11200, AT1G11210, AT1G11220, AT1G11230, AT1G11300, AT1G11320, AT1G11330, AT1G11370, AT1G11390, AT1G11410, AT1G11440, AT1G11470,
AT1G11490, AT1G11540, AT1G11572, AT1G11608, AT1G11620, AT1G11670, AT1G11730, AT1G11880, AT1G11900, AT1G11905, AT1G11920, AT1G11925, AT1G11930, AT1G11990, AT1G12010, AT1G12015, AT1G12030, AT1G12070, AT1G12080, AT1G12130, AT1G12160, AT1G12180, AT1G12190, AT1G12244, AT1G12250,
AT1G12380, AT1G12411, AT1G12423, AT1G12451, AT1G12460, AT1G12510, AT1G12530, AT1G12570, AT1G12590, AT1G12630, AT1G12760, AT1G12800, AT1G12855, AT1G12890, AT1G12930, AT1G12938, AT1G12990, AT1G13000, AT1G13145, AT1G13195, AT1G13230, AT1G13240, AT1G13310, AT1G13380, AT1G13390,
AT1G13470, AT1G13485, AT1G13490, AT1G13500, AT1G13510, AT1G13520, AT1G13530, AT1G13550, AT1G13570, AT1G13605, AT1G13670, AT1G13680, AT1G13750, AT1G13820, AT1G13830, AT1G13880, AT1G13920, AT1G13940, AT1G13970, AT1G13990, AT1G14010, AT1G14020, AT1G14040, AT1G14170, AT1G14205,
AT1G14240, AT1G14260, AT1G14310, AT1G14330, AT1G14340, AT1G14390, AT1G14460, AT1G14490, AT1G14549, AT1G14570, AT1G14580, AT1G14600, AT1G14640, AT1G14650, AT1G14688, AT1G14710, AT1G14730, AT1G14780, AT1G14820, AT1G14930, AT1G14940, AT1G15015, AT1G15060, AT1G15090, AT1G15120,
AT1G15190, AT1G15240, AT1G15260, AT1G15280, AT1G15290, AT1G15350, AT1G15400, AT1G15450, AT1G15530, AT1G15540, AT1G15610, AT1G15620, AT1G15650, AT1G15670, AT1G15730, AT1G15757, AT1G15770, AT1G15772, AT1G15790, AT1G15800, AT1G15810, AT1G15830, AT1G15840, AT1G15860, AT1G15885,
AT1G15890, AT1G15940, AT1G16000, AT1G16040, AT1G16170, AT1G16225, AT1G16230, AT1G16250, AT1G16260, AT1G16320, AT1G16360, AT1G16430, AT1G16500, AT1G16510, AT1G16520, AT1G16560, AT1G16600, AT1G16630, AT1G16660, AT1G16670, AT1G16690, AT1G16700, AT1G16760, AT1G16770, AT1G16800,
AT1G16830, AT1G16850, AT1G16950, AT1G16960, AT1G17010, AT1G17080, AT1G17145, AT1G17147, AT1G17160, AT1G17230, AT1G17270, AT1G17277, AT1G17285, AT1G17300, AT1G17330, AT1G17340, AT1G17345, AT1G17360, AT1G17400, AT1G17410, AT1G17450, AT1G17500, AT1G17600, AT1G17615, AT1G17640,
AT1G17665, AT1G17830, AT1G17860, AT1G17910, AT1G17930, AT1G17940, AT1G17970, AT1G18090, AT1G18160, AT1G18170, AT1G18265, AT1G18290, AT1G18310, AT1G18360, AT1G18382, AT1G18410, AT1G18470, AT1G18485, AT1G18610, AT1G18660, AT1G18680, AT1G18700, AT1G18720, AT1G18735, AT1G18740,
AT1G18760, AT1G18773, AT1G18780, AT1G18810, AT1G18900, AT1G18910, AT1G18960, AT1G18980, AT1G19010, AT1G19020, AT1G19025, AT1G19086, AT1G19110, AT1G19115, AT1G19200, AT1G19210, AT1G19240, AT1G19260, AT1G19380, AT1G19390, AT1G19400, AT1G19415, AT1G19430, AT1G19470, AT1G19485,
AT1G19490, AT1G19560, AT1G19650, AT1G19715, AT1G19810, AT1G19835, AT1G19840, AT1G19860, AT1G19880, AT1G19900, AT1G19930, AT1G19968, AT1G19980, AT1G20030, AT1G20070, AT1G20120, AT1G20150, AT1G20230, AT1G20310, AT1G20380, AT1G20405, AT1G20410, AT1G20420, AT1G20480, AT1G20490,
AT1G20540, AT1G20550, AT1G20640, AT1G20657, AT1G20670, AT1G20691, AT1G20740, AT1G20750, AT1G20760, AT1G20790, AT1G20795, AT1G20816, AT1G20870, AT1G20875, AT1G20910, AT1G20920, AT1G20925, AT1G20940, AT1G20950, AT1G20970, AT1G21000, AT1G21010, AT1G21060, AT1G21070, AT1G21160,
AT1G21220, AT1G21245, AT1G21286, AT1G21300, AT1G21326, AT1G21327, AT1G21330, AT1G21350, AT1G21380, AT1G21440, AT1G21470, AT1G21490, AT1G21520, AT1G21529, AT1G21530, AT1G21540, AT1G21550, AT1G21651, AT1G21660, AT1G21680, AT1G21730, AT1G21770, AT1G21920, AT1G21930, AT1G21990,
AT1G22000, AT1G22060, AT1G22080, AT1G22120, AT1G22160, AT1G22200, AT1G22230, AT1G22290, AT1G22403, AT1G22420, AT1G22440, AT1G22460, AT1G22480, AT1G22550, AT1G22560, AT1G22570, AT1G22610, AT1G22651, AT1G22767, AT1G22800, AT1G22810, AT1G22830, AT1G22860, AT1G22882, AT1G22890,
AT1G22930, AT1G22960, AT1G22980, AT1G23000, AT1G23030, AT1G23037, AT1G23070, AT1G23100, AT1G23110, AT1G23120, AT1G23180, AT1G23200, AT1G23201, AT1G23205, AT1G23220, AT1G23230, AT1G23330, AT1G23340, AT1G23350, AT1G23390, AT1G23440, AT1G23510, AT1G23590, AT1G23610, AT1G23620,
AT1G23640, AT1G23690, AT1G23710, AT1G23720, AT1G23780, AT1G23830, AT1G23840, AT1G23880, AT1G23910, AT1G23935, AT1G23950, AT1G23960, AT1G24068, AT1G24095, AT1G24140, AT1G24147, AT1G24159, AT1G24160, AT1G24200, AT1G24230, AT1G24240, AT1G24267, AT1G24310, AT1G24320, AT1G24330,
AT1G24360, AT1G24420, AT1G24440, AT1G24480, AT1G24485, AT1G24530, AT1G24560, AT1G24650, AT1G24733, AT1G25240, AT1G25275, AT1G25300, AT1G25370, AT1G25390, AT1G25400, AT1G25422, AT1G25460, AT1G25510, AT1G25520, AT1G25530, AT1G25570, AT1G26090, AT1G26100, AT1G26130, AT1G26200,
AT1G26270, AT1G26300, AT1G26330, AT1G26380, AT1G26390, AT1G26400, AT1G26410, AT1G26420, AT1G26470, AT1G26510, AT1G26515, AT1G26530, AT1G26580, AT1G26590, AT1G26610, AT1G26620, AT1G26640, AT1G26660, AT1G26665, AT1G26680, AT1G26690, AT1G26720, AT1G26730, AT1G26773, AT1G26795,
AT1G26850, AT1G26880, AT1G26900, AT1G26930, AT1G26940, AT1G27008, AT1G27030, AT1G27060, AT1G27090, AT1G27100, AT1G27120, AT1G27170, AT1G27180, AT1G27190, AT1G27285, AT1G27330, AT1G27350, AT1G27385, AT1G27410, AT1G27580, AT1G27670, AT1G27690, AT1G27695, AT1G27752, AT1G27850,
AT1G27890, AT1G27900, AT1G27921, AT1G27930, AT1G27990, AT1G28007, AT1G28020, AT1G28040, AT1G28080, AT1G28090, AT1G28120, AT1G28140, AT1G28180, AT1G28240, AT1G28250, AT1G28260, AT1G28280, AT1G28281, AT1G28306, AT1G28307, AT1G28310, AT1G28327, AT1G28350, AT1G28375, AT1G28390,
AT1G28400, AT1G28640, AT1G28680, AT1G28720, AT1G28750, AT1G28760, AT1G28800, AT1G28830, AT1G28840, AT1G28930, AT1G29000, AT1G29020, AT1G29030, AT1G29060, AT1G29090, AT1G29160, AT1G29190, AT1G29240, AT1G29250, AT1G29320, AT1G29355, AT1G29360, AT1G29430, AT1G29465, AT1G29470,
AT1G29530, AT1G29560, AT1G29620, AT1G29630, AT1G29660, AT1G29670, AT1G29710, AT1G29715, AT1G29720, AT1G29730, AT1G29740, AT1G29760, AT1G29800, AT1G29810, AT1G29840, AT1G29850, AT1G29870, AT1G29965, AT1G29980, AT1G30016, AT1G30020, AT1G30060, AT1G30070, AT1G30080, AT1G30170,
AT1G30190, AT1G30240, AT1G30280, AT1G30282, AT1G30290, AT1G30300, AT1G30310, AT1G30320, AT1G30340, AT1G30350, AT1G30430, AT1G30440, AT1G30475, AT1G30515, AT1G30540, AT1G30550, AT1G30580, AT1G30590, AT1G30600, AT1G30640, AT1G30660, AT1G30670, AT1G30680, AT1G30690, AT1G30700,
AT1G30720, AT1G30730, AT1G30750, AT1G30757, AT1G30760, AT1G30780, AT1G30800, AT1G30860, AT1G30910, AT1G30920, AT1G30925, AT1G30930, AT1G30945, AT1G30960, AT1G31050, AT1G31080, AT1G31110, AT1G31130, AT1G31150, AT1G31163, AT1G31175, AT1G31220, AT1G31240, AT1G31258, AT1G31274,
AT1G31310, AT1G31355, AT1G31370, AT1G31380, AT1G31390, AT1G31400, AT1G31430, AT1G31490, AT1G31530, AT1G31540, AT1G31550, AT1G31670, AT1G31690, AT1G31710, AT1G31720, AT1G31850, AT1G31875, AT1G31920, AT1G31983, AT1G31990, AT1G32040, AT1G32120, AT1G32160, AT1G32172, AT1G32190,
AT1G32220, AT1G32280, AT1G32375, AT1G32410, AT1G32415, AT1G32420, AT1G32430, AT1G32460, AT1G32530, AT1G32585, AT1G32650, AT1G32670, AT1G32690, AT1G32740, AT1G32890, AT1G32928, AT1G32930, AT1G32950, AT1G32970, AT1G32980, AT1G33020, AT1G33030, AT1G33050, AT1G33110, AT1G33160,
AT1G33170, AT1G33180, AT1G33200, AT1G33220, AT1G33265, AT1G33270, AT1G33320, AT1G33340, AT1G33420, AT1G33430, AT1G33440, AT1G33450, AT1G33475, AT1G33530, AT1G33550, AT1G33570, AT1G33590, AT1G33600, AT1G33607, AT1G33610, AT1G33612, AT1G33640, AT1G33680, AT1G33700, AT1G33740,
AT1G33780, AT1G33790, AT1G33811, AT1G33860, AT1G33870, AT1G33880, AT1G33900, AT1G34010, AT1G34040, AT1G34042, AT1G34044, AT1G34095, AT1G34100, AT1G34150, AT1G34280, AT1G34300, AT1G34320, AT1G34350, AT1G34360, AT1G34420, AT1G34440, AT1G34470, AT1G34510, AT1G34545, AT1G34560,
AT1G34660, AT1G34750, AT1G35115, AT1G35190, AT1G35220, AT1G35300, AT1G35333, AT1G35340, AT1G35350, AT1G35360, AT1G35430, AT1G35435, AT1G35513, AT1G35537, AT1G35545, AT1G35570, AT1G35660, AT1G35700, AT1G35745, AT1G35830, AT1G35980, AT1G35990, AT1G35995, AT1G36060, AT1G36070,
AT1G36150, AT1G36185, AT1G36320, AT1G36350, AT1G36445, AT1G36622, AT1G36640, AT1G36730, AT1G36732, AT1G36940, AT1G36970, AT1G36992, AT1G37012, AT1G37030, AT1G37036, AT1G37037, AT1G37113, AT1G40104, AT1G40470, AT1G41760, AT1G41790, AT1G41840, AT1G42130, AT1G42180, AT1G42310,
AT1G42350, AT1G42380, AT1G42420, AT1G42440, AT1G42470, AT1G42525, AT1G42602, AT1G42980, AT1G43140, AT1G43150, AT1G43171, AT1G43245, AT1G43320, AT1G43580, AT1G43600, AT1G43660, AT1G43675, AT1G43763, AT1G43766, AT1G43775, AT1G43810, AT1G43835, AT1G43860, AT1G43883, AT1G43886,
AT1G43895, AT1G43897, AT1G43910, AT1G43980, AT1G44000, AT1G44020, AT1G44045, AT1G44050, AT1G44125, AT1G44180, AT1G44608, AT1G44740, AT1G44760, AT1G44770, AT1G44790, AT1G44810, AT1G44920, AT1G45063, AT1G45140, AT1G45207, AT1G45211, AT1G45229, AT1G45231, AT1G45236, AT1G45238,
AT1G45242, AT1G45244, AT1G45545, AT1G45688, AT1G45760, AT1G45832, AT1G46192, AT1G46552, AT1G46840, AT1G47280, AT1G47370, AT1G47390, AT1G47395, AT1G47400, AT1G47480, AT1G47520, AT1G47530, AT1G47610, AT1G47650, AT1G47655, AT1G47740, AT1G47813, AT1G47830, AT1G47860, AT1G47900,
AT1G47920, AT1G47940, AT1G47950, AT1G47980, AT1G48070, AT1G48080, AT1G48090, AT1G48100, AT1G48120, AT1G48170, AT1G48200, AT1G48210, AT1G48230, AT1G48280, AT1G48330, AT1G48360, AT1G48390, AT1G48400, AT1G48405, AT1G48430, AT1G48490, AT1G48510, AT1G48570, AT1G48610, AT1G48625,
AT1G48640, AT1G48660, AT1G48690, AT1G48730, AT1G48745, AT1G48770, AT1G48780, AT1G48820, AT1G48840, AT1G48870, AT1G48890, AT1G48980, AT1G49000, AT1G49030, AT1G49032, AT1G49050, AT1G49060, AT1G49100, AT1G49140, AT1G49150, AT1G49170, AT1G49200, AT1G49210, AT1G49220, AT1G49230,
AT1G49290, AT1G49350, AT1G49390, AT1G49450, AT1G49475, AT1G49490, AT1G49500, AT1G49550, AT1G49560, AT1G49570, AT1G49590, AT1G49730, AT1G49800, AT1G49830, AT1G49840, AT1G49850, AT1G49870, AT1G49900, AT1G49975, AT1G49980, AT1G49990, AT1G50000, AT1G50100, AT1G50120, AT1G50130,
AT1G50180, AT1G50220, AT1G50325, AT1G50380, AT1G50400, AT1G50450, AT1G50470, AT1G50510, AT1G50570, AT1G50575, AT1G50590, AT1G50659, AT1G50680, AT1G50730, AT1G50732, AT1G50740, AT1G50770, AT1G50790, AT1G50820, AT1G50830, AT1G50850, AT1G50890, AT1G50930, AT1G50954, AT1G50970,
AT1G51030, AT1G51035, AT1G51040, AT1G51055, AT1G51080, AT1G51110, AT1G51160, AT1G51175, AT1G51200, AT1G51230, AT1G51250, AT1G51270, AT1G51300, AT1G51310, AT1G51330, AT1G51350, AT1G51370, AT1G51380, AT1G51400, AT1G51440, AT1G51520, AT1G51540, AT1G51645, AT1G51670, AT1G51730,
AT1G51750, AT1G51790, AT1G51802, AT1G51805, AT1G51823, AT1G51850, AT1G51860, AT1G51870, AT1G51890, AT1G51900, AT1G51920, AT1G51970, AT1G51990, AT1G52000, AT1G52050, AT1G52060, AT1G52070, AT1G52087, AT1G52110, AT1G52120, AT1G52130, AT1G52155, AT1G52180, AT1G52191, AT1G52200,
AT1G52270, AT1G52330, AT1G52370, AT1G52415, AT1G52530, AT1G52540, AT1G52560, AT1G52565, AT1G52590, AT1G52670, AT1G52700, AT1G52710, AT1G52720, AT1G52730, AT1G52770, AT1G52780, AT1G52810, AT1G52825, AT1G52900, AT1G52910, AT1G52930, AT1G52942, AT1G53060, AT1G53080, AT1G53110,
AT1G53120, AT1G53163, AT1G53180, AT1G53200, AT1G53220, AT1G53250, AT1G53345, AT1G53360, AT1G53366, AT1G53370, AT1G53380, AT1G53400, AT1G53420, AT1G53430, AT1G53440, AT1G53550, AT1G53600, AT1G53610, AT1G53620, AT1G53630, AT1G53635, AT1G53645, AT1G53710, AT1G53760, AT1G53770,
AT1G53820, AT1G53930, AT1G53970, AT1G53980, AT1G54035, AT1G54200, AT1G54215, AT1G54220, AT1G54240, AT1G54320, AT1G54385, AT1G54430, AT1G54440, AT1G54445, AT1G54450, AT1G54500, AT1G54520, AT1G54550, AT1G54600, AT1G54650, AT1G54700, AT1G54790, AT1G54820, AT1G54890, AT1G54923,
AT1G54980, AT1G55030, AT1G55035, AT1G55040, AT1G55045, AT1G55050, AT1G55100, AT1G55205, AT1G55207, AT1G55210, AT1G55265, AT1G55270, AT1G55280, AT1G55365, AT1G55410, AT1G55450, AT1G55475, AT1G55535, AT1G55550, AT1G55590, AT1G55615, AT1G55630, AT1G55650, AT1G55660, AT1G55680,
AT1G55690, AT1G55700, AT1G55750, AT1G55790, AT1G55800, AT1G55830, AT1G55840, AT1G55880, AT1G55915, AT1G55928, AT1G55930, AT1G55964, AT1G55980, AT1G56020, AT1G56050, AT1G56060, AT1G56080, AT1G56090, AT1G56120, AT1G56130, AT1G56140, AT1G56145, AT1G56190, AT1G56270, AT1G56310,
AT1G56320, AT1G56380, AT1G56385, AT1G56390, AT1G56400, AT1G56423, AT1G56460, AT1G56470, AT1G56480, AT1G56500, AT1G56520, AT1G56540, AT1G56553, AT1G56612, AT1G56620, AT1G56630, AT1G56660, AT1G56680, AT1G56700, AT1G56710, AT1G56720, AT1G56730, AT1G57590, AT1G57600, AT1G57630,
AT1G57650, AT1G57670, AT1G57690, AT1G57700, AT1G57720, AT1G57770, AT1G57775, AT1G57790, AT1G57830, AT1G57840, AT1G57850, AT1G57906, AT1G58007, AT1G58010, AT1G58025, AT1G58037, AT1G58050, AT1G58070, AT1G58090, AT1G58130, AT1G58220, AT1G58225, AT1G58230, AT1G58235, AT1G58248,
AT1G58280, AT1G58310, AT1G58410, AT1G58590, AT1G59453, AT1G59550, AT1G59660, AT1G59675, AT1G59710, AT1G59725, AT1G59740, AT1G59770, AT1G59790, AT1G59800, AT1G59865, AT1G59910, AT1G59970, AT1G60075, AT1G60095, AT1G60110, AT1G60130, AT1G60160, AT1G60180, AT1G60200, AT1G60310,
AT1G60330, AT1G60370, AT1G60380, AT1G60420, AT1G60545, AT1G60560, AT1G60590, AT1G60630, AT1G60640, AT1G60700, AT1G60730, AT1G60783, AT1G60835, AT1G60890, AT1G60900, AT1G60910, AT1G60970, AT1G60990, AT1G60995, AT1G61030, AT1G61050, AT1G61080, AT1G61090, AT1G61100, AT1G61105,
AT1G61150, AT1G61160, AT1G61170, AT1G61260, AT1G61320, AT1G61330, AT1G61350, AT1G61360, AT1G61370, AT1G61390, AT1G61400, AT1G61420, AT1G61430, AT1G61440, AT1G61460, AT1G61470, AT1G61475, AT1G61480, AT1G61490, AT1G61500, AT1G61575, AT1G61600, AT1G61610, AT1G61620, AT1G61660,
AT1G61665, AT1G61688, AT1G61710, AT1G61770, AT1G61830, AT1G61860, AT1G61890, AT1G61900, AT1G61930, AT1G61960, AT1G61970, AT1G61980, AT1G61990, AT1G62030, AT1G62045, AT1G62050, AT1G62080, AT1G62085, AT1G62090, AT1G62110, AT1G62120, AT1G62130, AT1G62160, AT1G62181, AT1G62190,
AT1G62250, AT1G62270, AT1G62290, AT1G62301, AT1G62305, AT1G62310, AT1G62370, AT1G62421, AT1G62490, AT1G62660, AT1G62760, AT1G62770, AT1G62780, AT1G62850, AT1G62870, AT1G62920, AT1G62970, AT1G63070, AT1G63080, AT1G63100, AT1G63110, AT1G63130, AT1G63140, AT1G63205, AT1G63220,
AT1G63230, AT1G63240, AT1G63295, AT1G63310, AT1G63470, AT1G63480, AT1G63490, AT1G63580, AT1G63640, AT1G63660, AT1G63720, AT1G63730, AT1G63740, AT1G63750, AT1G63770, AT1G63810, AT1G63820, AT1G63830, AT1G63840, AT1G63855, AT1G63860, AT1G63960, AT1G64010, AT1G64050, AT1G64065,
AT1G64100, AT1G64130, AT1G64185, AT1G64255, AT1G64270, AT1G64310, AT1G64320, AT1G64355, AT1G64380, AT1G64385, AT1G64405, AT1G64430, AT1G64500, AT1G64510, AT1G64530, AT1G64540, AT1G64560, AT1G64583, AT1G64610, AT1G64620, AT1G64625, AT1G64628, AT1G64700, AT1G64710, AT1G64760,
AT1G64830, AT1G64850, AT1G64910, AT1G65010, AT1G65080, AT1G65110, AT1G65120, AT1G65130, AT1G65150, AT1G65160, AT1G65170, AT1G65180, AT1G65190, AT1G65200, AT1G65365, AT1G65385, AT1G65483, AT1G65484, AT1G65486, AT1G65490, AT1G65500, AT1G65510, AT1G65541, AT1G65550, AT1G65570,
AT1G65690, AT1G65720, AT1G65750, AT1G65850, AT1G65870, AT1G65900, AT1G65940, AT1G65950, AT1G65985, AT1G65990, AT1G66045, AT1G66060, AT1G66090, AT1G66110, AT1G66180, AT1G66190, AT1G66210, AT1G66220, AT1G66235, AT1G66245, AT1G66250, AT1G66310, AT1G66330, AT1G66360, AT1G66450,
AT1G66460, AT1G66480, AT1G66490, AT1G66530, AT1G66553, AT1G66630, AT1G66650, AT1G66710, AT1G66780, AT1G66800, AT1G66830, AT1G66860, AT1G66870, AT1G66890, AT1G66910, AT1G66930, AT1G66990, AT1G67000, AT1G67050, AT1G67060, AT1G67120, AT1G67130, AT1G67150, AT1G67180, AT1G67210,
AT1G67270, AT1G67300, AT1G67310, AT1G67328, AT1G67340, AT1G67410, AT1G67510, AT1G67580, AT1G67590, AT1G67620, AT1G67635, AT1G67650, AT1G67680, AT1G67690, AT1G67700, AT1G67720, AT1G67760, AT1G67790, AT1G67800, AT1G67855, AT1G67870, AT1G67900, AT1G67920, AT1G67930, AT1G68040,
AT1G68110, AT1G68140, AT1G68180, AT1G68200, AT1G68330, AT1G68340, AT1G68360, AT1G68390, AT1G68400, AT1G68410, AT1G68430, AT1G68440, AT1G68470, AT1G68585, AT1G68620, AT1G68650, AT1G68680, AT1G68710, AT1G68820, AT1G68845, AT1G68875, AT1G68905, AT1G68907, AT1G68920, AT1G68935,
AT1G68940, AT1G68945, AT1G68960, AT1G68980, AT1G69030, AT1G69050, AT1G69070, AT1G69150, AT1G69160, AT1G69190, AT1G69250, AT1G69290, AT1G69340, AT1G69350, AT1G69420, AT1G69430, AT1G69450, AT1G69460, AT1G69470, AT1G69485, AT1G69510, AT1G69523, AT1G69526, AT1G69543, AT1G69550,
AT1G69570, AT1G69572, AT1G69587, AT1G69660, AT1G69710, AT1G69790, AT1G69840, AT1G69860, AT1G69890, AT1G69900, AT1G69910, AT1G69950, AT1G69980, AT1G70000, AT1G70030, AT1G70050, AT1G70100, AT1G70110, AT1G70130, AT1G70160, AT1G70200, AT1G70209, AT1G70250, AT1G70340, AT1G70420,
AT1G70430, AT1G70450, AT1G70505, AT1G70550, AT1G70581, AT1G70590, AT1G70600, AT1G70630, AT1G70720, AT1G70740, AT1G70780, AT1G70782, AT1G70810, AT1G70950, AT1G70960, AT1G70990, AT1G71015, AT1G71020, AT1G71090, AT1G71110, AT1G71140, AT1G71170, AT1G71200, AT1G71240, AT1G71290,
AT1G71350, AT1G71360, AT1G71410, AT1G71450, AT1G71490, AT1G71530, AT1G71691, AT1G71700, AT1G71730, AT1G71870, AT1G71950, AT1G72010, AT1G72030, AT1G72060, AT1G72070, AT1G72100, AT1G72110, AT1G72120, AT1G72125, AT1G72130, AT1G72141, AT1G72175, AT1G72180, AT1G72190, AT1G72200,
AT1G72220, AT1G72240, AT1G72250, AT1G72270, AT1G72390, AT1G72410, AT1G72430, AT1G72460, AT1G72490, AT1G72500, AT1G72530, AT1G72580, AT1G72600, AT1G72640, AT1G72690, AT1G72700, AT1G72720, AT1G72820, AT1G72855, AT1G72870, AT1G72880, AT1G72890, AT1G73020, AT1G73040, AT1G73050,
AT1G73130, AT1G73160, AT1G73170, AT1G73200, AT1G73210, AT1G73325, AT1G73340, AT1G73350, AT1G73430, AT1G73440, AT1G73480, AT1G73550, AT1G73630, AT1G73655, AT1G73740, AT1G73750, AT1G73760, AT1G73810, AT1G73850, AT1G73860, AT1G73875, AT1G73885, AT1G73930, AT1G73950, AT1G73970,
AT1G74060, AT1G74070, AT1G74088, AT1G74120, AT1G74140, AT1G74220, AT1G74250, AT1G74270, AT1G74300, AT1G74330, AT1G74350, AT1G74360, AT1G74440, AT1G74448, AT1G74457, AT1G74580, AT1G74610, AT1G74640, AT1G74680, AT1G74730, AT1G74750, AT1G74770, AT1G74780, AT1G74790, AT1G74800,
AT1G74840, AT1G74870, AT1G74875, AT1G74910, AT1G74940, AT1G75000, AT1G75090, AT1G75140, AT1G75160, AT1G75163, AT1G75166, AT1G75200, AT1G75210, AT1G75230, AT1G75260, AT1G75360, AT1G75388, AT1G75460, AT1G75490, AT1G75510, AT1G75530, AT1G75550, AT1G75580, AT1G75590, AT1G75600
